PMC9512672-mmc3.xlsx-EC2 Exclusive proteins-Unnamed 25 TCF15
Homo sapiens, Enrichr library Rummagene transcription factors

Study: PMC9512672
Set type: gene sets mined from supplementary tables of open-access papers
Resource: https://rummagene.com/

Genes (11):
C1QB, CTPS1, EIF3J, GCA, PCMT1, PLCD1, SACM1L, SAR1A, SMS, TAGLN3, TIMM8B
